Disease: dermoid cyst of ovary
Species: Caenorhabditis elegans
Database: Alliance of Genome Resources disease annotations
Description: A dermoid cyst that is located in the ovary.
Identifier: DOID:5117
Synonyms: dermoid cyst; ovarian dermoid cyst; ovarian teratoma
Parent terms: is a ovarian benign neoplasm; is a dermoid cyst
Evidence codes: IEA electronic annotation

Associated genes (2):
- daf-16 (Forkhead box protein O): implicated via orthology, IEA based on Foxo3 (Mmu)
- sma-2 (Dwarfin sma-2;MH2 domain-containing protein): implicated via orthology, IEA based on SMAD2 (Hsa)
